tRNA-4-demethylwyosine synthase activity
Rattus norvegicus, Gene Ontology annotations

Catalysis of the reaction: pyruvate + S-adenosyl-L-methionine + N1-methylguanine37 in tRNAPhe = L-methionine + 5'-deoxyadenosine + carbon dioxide + H2O + 4-demethylwyosine37 in tRNAPhe.

Identifier: GO:0102521
Parent terms: is a oxo-acid-lyase activity; is a catalytic activity, acting on a tRNA
Aspect: molecular function
Evidence codes: IEA electronic annotation

Genes annotated directly (1):
- Tyw1 (tRNA-yW synthesizing protein 1 homolog): enables, IEA
